Cone-shaped epiphysis
Homo sapiens, DisGeNET, all sources

UMLS: C1865037
Class: Finding

Score 0.1 to 0.3 (49):
ATR BMPR1B CENPE COL2A1 FBN1 FGF9 FGFR3 GPX4 IHH SMAD4 NPHP1 PCNT PDE4D PRKAR1A RBBP8 SHOX MAP3K7 TRPS1 GDF5 OFD1 NOG TRIP11 IQCB1 IFT140 KIAA0586
TRAIP PLK4 SDCCAG8 CEP164 CEP152 POC1A IFT54 IFT172 NPHP3 INVS DYNC2LI1 DYNC2I1 CPAP IFT80 WDR19 DYNC2H1 TTC21B CSPP1 CEP290 ATRIP DYNC2I2 CEP120 NPHP4 NSMCE2
